GO term: cilium assembly
Species: Macaca mulatta
Database: Gene Ontology annotations
Description: The assembly of a cilium, a specialized eukaryotic organelle that consists of a filiform extrusion of the cell surface. Each cilium is bounded by an extrusion of the cytoplasmic membrane, and contains a regular longitudinal array of microtubules, anchored basally in a centriole.
Identifier: GO:0060271
Synonyms: ciliogenesis; cilium formation; microtubule-based flagellum assembly
Parent terms: is a cilium organization; is a organelle assembly; is a plasma membrane bounded cell projection assembly
Child terms with annotated genes: axoneme assembly (82); intraciliary transport involved in cilium assembly (7); motile cilium assembly (52); cytosolic ciliogenesis (3); trans-Golgi to periciliary membrane compartment transport (1); ciliary transition zone assembly (2); non-motile cilium assembly (32)
Aspect: biological process
Evidence codes: IBA biological aspect of ancestor; IEA electronic annotation; ISS sequence or structural similarity

Genes annotated directly (2):
- AHI1 (Abelson helper integration site 1): involved in, IEA; ISS
- TEKT3 (tektin 3): involved in, IEA; IBA; ISS (results in morphogenesis of sperm flagellum)

Genes annotated directly: involved in, IEA; IBA (19):
ABLIM1, ABLIM3, ARMC9, BBS9, C2CD3, CEP20, CEP41, CEP70, CIBAR1, CIBAR2, DZIP1, DZIP1L, IFT38, KIF3B, PIBF1, PTPDC1, TBC1D31, TMEM138, TMEM67

Genes annotated directly: involved in, IEA (73):
CFAP298, IFT140, RABL2B, EXOC4, USP9X, KCTD10, KIF27, LRRC45, STK36, NEK1, OCRL, NME7, ARL13B, RSPH4A, UBXN10, SEPTIN2, PLK4, ATP6V1D, IFT56, FAM161A, SSX2IP, ACTR3, WDR11, RSPH6A, CFAP20,
TMEM216, HOATZ, TMEM107, CEP19, TTC8, RAB34, RFX3, GSN, YIF1B, DNAAF1, MCRS1, RAB17, SPAG16, CEP290, TMEM17, DYNC2I2, CFAP221, PRICKLE1, ALPK1, FLNA, IFT172, IFT74, FHDC1, CC2D2A, NPHP3,
ADAMTS9, CFAP58, PLA2G3, CELSR2, MICALL1, DRC2, NDUFAF2, ADAMTS20, AVIL, KIF24, DYNLT2B, IFT43, CEP162, PTPN23, CCNO, CCDC15, FOXJ1, RAB23, EHD1, PCM1, CRYZ, IFT81, IFT122

Genes annotated directly: involved in, IBA (45):
KIF2C, KIF3C, BBS7, DISC1, KIF2A, CEP250, FBXW8, CFAP70, RFX2, WDR19, MAK, CDC14B, IFT80, IFT54, IQUB, HYLS1, ELMOD1, RILPL2, ARL3, CDC14A, EHD4, ATXN10, POC1A, IFT46, CPAP,
DUSP23, CFAP161, DNMBP, DYNC2H1, ELMOD3, RILPL1, CDC14C, TMEM231, KIF2B, B9D1, A0A5F8AR36, CPLANE1, A0A5F7ZDU3, TTC39C, KIF3A, CFAP47, RAB27A, CFAP184, NME8, EHD2

Genes annotated directly: involved in, IBA; IEA (46):
- TEKT2 (tektin 2)
- WDR35 (WD repeat domain 35)
- DCDC2 (doublecortin domain containing 2)
- CCDC28B (coiled-coil domain containing 28B)
- UNC119B (unc-119 lipid binding chaperone B)
- FAM149B1 (family with sequence similarity 149 member B1)
- PARVA (parvin alpha)
- TCTN3 (tectonic family member 3)
- TCTN1 (tectonic family member 1)
- FBF1 (Fas binding factor 1)
- EHD3 (EH domain containing 3)
- TXNDC15 (thioredoxin domain containing 15)
- POC1B (POC1 centriolar protein B)
- RAB8A (RAB8A, member RAS oncogene family)
- CEP126 (centrosomal protein 126)
- CEP164 (centrosomal protein 164)
- TEKT4 (tektin 4)
- OFD1 (OFD1 centriole and centriolar satellite protein)
- B9D2 (B9 domain containing 2)
- CCDC57 (coiled-coil domain containing 57)
- DYNC2I1 (dynein 2 intermediate chain 1)
- CEP83 (centrosomal protein 83)
- MKS1 (MKS transition zone complex subunit 1)
- TTBK2 (tau tubulin kinase 2)
- SNX10 (sorting nexin 10)
- BBS4 (Bardet-Biedl syndrome 4)
- CFAP263 (cilia and flagella associated protein 263)
- IFT52 (intraflagellar transport 52)
- TMEM237 (transmembrane protein 237)
- TRAPPC14 (trafficking protein particle complex subunit 14)
- CCDC66 (coiled-coil domain containing 66)
- TEKT5 (tektin 5)
- MKKS (MKKS centrosomal shuttling protein)
- TCTN2 (tectonic family member 2)
- INTU (inturned planar cell polarity protein)
- IFT20 (intraflagellar transport 20)
- IQCB1 (IQ motif containing B1)
- SCLT1 (sodium channel and clathrin linker 1)
- BBIP1 (BBSome interacting protein 1)
- BBS2 (Bardet-Biedl syndrome 2)
- CEP89 (centrosomal protein 89)
- CILK1 (ciliogenesis associated kinase 1)
- ASAP1 (ArfGAP with SH3 domain, ankyrin repeat and PH domain 1)
- KIAA0586 (KIAA0586)
- TEKT1 (tektin 1)
- CFAP54 (cilia and flagella associated protein 54)

Further genes annotated to more specific terms (99):
- A0A1D5QA68
- ARL13A (ADP ribosylation factor like GTPase 13A)
- ARMC12 (armadillo repeat containing 12)
- ARMC2 (armadillo repeat containing 2)
- BBOF1 (basal body orientation factor 1)
- BBS1 (Bardet-Biedl syndrome 1)
- BBS10 (Bardet-Biedl syndrome 10)
- CCDC146 (coiled-coil domain containing 146)
- CCDC181 (coiled-coil domain containing 181)
- CCDC39 (coiled-coil domain 39 molecular ruler complex subunit)
- CCDC63 (coiled-coil domain containing 63)
- CEP131 (centrosomal protein 131)
- CFAP157 (cilia and flagella associated protein 157)
- CFAP206 (cilia and flagella associated protein 206)
- CFAP43 (cilia and flagella associated protein 43)
- CFAP44 (cilia and flagella associated protein 44)
- CFAP46 (cilia and flagella associated protein 46)
- CFAP61 (cilia and flagella associated protein 61)
- CFAP65 (cilia and flagella associated protein 65)
- CFAP91 (cilia and flagella associated protein 91)
- CFAP97D1 (CFAP97 domain containing 1)
- CPLANE2 (ciliogenesis and planar polarity effector complex subunit 2)
- DAW1 (dynein assembly factor with WD repeats 1)
- DCLK1 (doublecortin like kinase 1)
- DCTN1 (dynactin subunit 1)
- DCX (doublecortin)
- DNAAF11 (dynein axonemal assembly factor 11)
- DNAAF19 (dynein axonemal assembly factor 19)
- DNAAF2 (dynein axonemal assembly factor 2)
- DNAAF3 (dynein axonemal assembly factor 3)
- DNAAF4 (dynein axonemal assembly factor 4)
- DNAAF5 (dynein axonemal assembly factor 5)
- DNAAF6 (dynein axonemal assembly factor 6)
- DNAH1 (dynein axonemal heavy chain 1)
- DNAH2 (dynein axonemal heavy chain 2)
- DNAH3 (dynein axonemal heavy chain 3)
- DNAH5 (dynein axonemal heavy chain 5)
- DNAH7 (dynein axonemal heavy chain 7)
- DNAH8 (dynein axonemal heavy chain 8)
- DNAI1 (dynein axonemal intermediate chain 1)
- DNAI2 (dynein axonemal intermediate chain 2)
- DNAI3 (dynein axonemal intermediate chain 3)
- DNAI4 (dynein axonemal intermediate chain 4)
- DNAJB13 (DnaJ heat shock protein family (Hsp40) member B13)
- DNAL1 (dynein axonemal light chain 1)
- DNALI1 (dynein axonemal light intermediate chain 1)
- DNHD1 (dynein heavy chain domain 1)
- DRC4 (dynein regulatory complex subunit 4)
- DRC7 (dynein regulatory complex subunit 7)
- DRC9 (dynein regulatory complex subunit 9)
- DYNC2LI1 (dynein cytoplasmic 2 light intermediate chain 1)
- DYNLL1 (dynein light chain LC8-type 1)
- ENKD1 (enkurin domain containing 1)
- FUZ (fuzzy planar cell polarity protein)
- GK2 (glycerol kinase 2)
- GORAB (golgin, RAB6 interacting)
- HIGD1A (HIG1 hypoxia inducible domain family member 1A)
- HYDIN (HYDIN axonemal central pair apparatus protein)
- IFT57 (intraflagellar transport 57)
- IFT88 (intraflagellar transport 88)
- JHY (junctional cadherin complex regulator)
- KCNJ10 (potassium inwardly rectifying channel subfamily J member 10)
- KCNQ1 (potassium voltage-gated channel subfamily Q member 1)
- LOC696443
- LRGUK (leucine rich repeats and guanylate kinase domain containing)
- LRRC23 (leucine rich repeat containing 23)
- LRRC46 (leucine rich repeat containing 46)
- LRRC61 (leucine rich repeat containing 61)
- MCIDAS (multiciliate differentiation and DNA synthesis associated cell cycle protein)
- MEIG1 (meiosis/spermiogenesis associated 1)
- MNS1 (meiosis specific nuclear structural 1)
- NPHP1 (nephrocystin 1)
- ODAD3 (outer dynein arm docking complex subunit 3)
- ODAD4 (outer dynein arm docking complex subunit 4)
- PFN4 (profilin family member 4)
- PIERCE1 (piercer of microtubule wall 1)
- PIERCE2 (piercer of microtubule wall 2)
- RPGRIP1 (RPGR interacting protein 1)
- RPGRIP1L (RPGRIP1 like)
- RSPH1 (radial spoke head component 1)
- RSPH9 (radial spoke head component 9)
- SELENOI (selenoprotein I)
- SPACA9 (sperm acrosome associated 9)
- SPAG17 (sperm associated antigen 17)
- SPATA6 (spermatogenesis associated 6)
- SPEF2 (sperm flagellar 2)
- TBC1D21 (TBC1 domain family member 21)
- TBC1D32 (TBC1 domain family member 32)
- TMEM80 (transmembrane protein 80)
- TPGS1 (tubulin polyglutamylase complex subunit 1)
- TTC12 (tetratricopeptide repeat domain 12)
- TTLL1 (TTL family tubulin polyglutamylase complex subunit L1)
- TTLL3 (tubulin tyrosine ligase like 3)
- TTLL5 (tubulin tyrosine ligase like 5)
- TTLL8 (tubulin tyrosine ligase like 8)
- VDAC3 (voltage dependent anion channel 3)
- WDR44 (WD repeat domain 44)
- ZMYND10 (zinc finger MYND-type containing 10)
- ZMYND12 (zinc finger MYND-type containing 12)
